Organism: Macaca mulatta
Source: Gene Ontology annotations
Aspect: molecular function
Further genes annotated only to more specific terms: 489
Evidence codes: IBA biological aspect of ancestor; IEA electronic annotation

Genes annotated directly (6):
- CP (ceruloplasmin): enables, IEA; IBA
- CYB5R5 (cytochrome b5 reductase 5 (putative)): enables, IEA; IBA
- CYGB (cytoglobin): enables, IBA; IEA
- IYD (iodotyrosine deiodinase): enables, IBA; IEA
- KDM1B (lysine demethylase 1B): enables, IBA; IEA
- NDOR1: enables, IEA; IBA

Genes annotated directly: enables, IEA (192):
A0A5F7Z7D4, A0A5F7ZCS3, A0A5F8A282, A0A5F8AHJ1, A0A5F8AKU6, ACAD10, ACOX2, ACOX3, ADH1A2, ADH1B, ADH4, ADH5, ADH6, ADHFE1, ADI1, AIFM1, AIFM2, AIFM3, AKR1A1, AKR1B1, AKR1C1, AKR1C2, AKR1D1, AKR1E2, ALDH16A1,
ALDH18A1, ALDH1A1, ALDH1A2, ALDH1A3, ALDH1B1, ALDH1L1, ALDH1L2, ALDH2, ALDH3A1, ALDH3A2, ALDH3B1, ALDH3B2, ALDH4A1, ALDH5A1, ALDH6A1, ALDH7A1, ALDH8A1, ALDH9A1, ALOX12, ALOX12B, ALOX15, ALOX5, ALOXE3, AOX1, AOX2,
AOX4, APEX1, ASPDH, BBOX1, COX2, CRYL1, CRYZ, CRYZL1, CYB561, CYB561A3, CYB561D2, CYB5R1, CYB5R2, CYB5R3, CYB5R4, CYBB, CYBRD1, CYP1A1, CYP1A2, CYP2C18, CYTB, DCT, DHFR, DHFR2, DIO2,
DLD, DPYD, DUOX1, DUOX2, EHHADH, EPX, ERICH3, ERO1A, ETFDH, F6SNN4, F8, FADS1, FADS2, FADS2B, FADS3, FASN, FDXR, GFER, GFUS, GLUD1, GMPR, GMPR2, GSR, GSTK1, GSTO2,
HADH, HADHA, HAO1, HAO2, HBS1L, HEPH, HEPHL1, HIBADH, IL4I1, IMPDH1, IMPDH2, KDM1A, L2HGDH, LDHA, LDHAL6A, LDHAL6B, LDHB, LDHC, LOC100424103, LOC106996453, LOC696854, LOC711440, LOC711690, LOC713150, LOC713683,
LOC722496, LOC723069, LPO, MAOA, MAOB, MDH1, MDH2, MECR, MMACHC, MPO, MT-CO2, MTG1, MTRR, NDUFS1, NDUFV2, NNT, NOS1, NOS2, NOS3, NOX1, NOX3, NOX4, NOX5, NQO2, OXNAD1,
PAOX, PHGDH, PIPOX, POR, PPOX, PRDX1, PRDX2, PRDX3, PRDX4, PRDX5, PRDX6, PTGR3, PXDN, PYROXD1, PYROXD2, QSOX1, QSOX2, RNLS, RRM2, RRM2B, RTN4IP1, SCD, SCD5, SDHA, SDHB,
SMOX, SNCA, SORD, SQOR, SUOX, TMLHE, TP53I3, TPO, TXNRD1, TXNRD2, TXNRD3, TYR, TYRP1, UEVLD, VAT1, VAT1L, XDH

Genes annotated directly: enables, IBA (10):
COQ6, CYB561D1, DHRS13, HSD11B1L, HSD17B12, LOC114675548, LOC700087, LOC705178, SELENOF, SELENOM

GO term: oxidoreductase activity
Catalysis of an oxidation-reduction (redox) reaction, a reversible chemical reaction in which the oxidation state of an atom or atoms within a molecule is altered. One substrate acts as a hydrogen or electron donor and becomes oxidized, while the other acts as hydrogen or electron acceptor and becomes reduced.
Identifier: GO:0016491
Synonyms: redox activity
Parent terms: is a catalytic activity
Child terms with annotated genes: monooxygenase activity (109); steroid dehydrogenase activity (33); oxidoreductase activity, acting on CH-OH group of donors (130); oxidoreductase activity, acting on the CH-CH group of donors (60); oxidoreductase activity, acting on the CH-NH2 group of donors (19); oxidoreductase activity, acting on the CH-NH group of donors (32); oxidoreductase activity, acting on NAD(P)H (71); oxidoreductase activity, acting on other nitrogenous compounds as donors (12); oxidoreductase activity, acting on a sulfur group of donors (62); oxidoreductase activity, acting on a heme group of donors (7); oxidoreductase activity, acting on diphenols and related substances as donors (6); oxidoreductase activity, acting on peroxide as acceptor (43); oxidoreductase activity, acting on single donors with incorporation of molecular oxygen (24); oxidoreductase activity, acting on paired donors, with incorporation or reduction of molecular oxygen (193); oxidoreductase activity, acting on superoxide radicals as acceptor (4); oxidoreductase activity, acting on metal ions (18); oxidoreductase activity, acting on CH or CH2 groups (14); oxidoreductase activity, acting on iron-sulfur proteins as donors (2); oxidoreductase activity, acting on the aldehyde or oxo group of donors (48); oxidoreductase activity, acting on phosphorus or arsenic in donors (3); oxidoreductase activity, acting on X-H and Y-H to form an X-Y bond (3); dioxygenase activity (95); transmembrane monodehydroascorbate reductase activity (3)
